Organism: Mus musculus
Source: Mouse Genome Informatics, Mammalian Phenotype annotations of single-gene genotypes

Genes whose perturbation gives this phenotype (1):
- Eya1 (EYA transcriptional coactivator and phosphatase 1): Eya1<tm1Rilm>/Eya1<tm1Rilm> PMID:10471511; Eya1<tm1Rilm>/Eya1<tm1Rilm> PMID:16916509

Phenotype: increased otic epithelial cell apoptosis
increase in the number of otic epithelial cells undergoing programmed cell death
Identifier: MP:0008063
Parent terms: is a increased apoptosis; is a abnormal otic vesicle morphology
